Structure: corpus cardiacum primordium
Species: Drosophila melanogaster
Database: Alliance of Genome Resources curated wild-type expression
Description: The corpora cardiaca precursor first appear during stage 10 as two pairs of head mesoderm cells between the roof of the stomodeum and the inner surface of the brain primordium that derive from the anterior lip of the ventral furrow. Between stages 11 and 15, these cells migrate posteriorly, gradually increasing in number. During stage 15, they fuse with the precursors of the corpus allatum from the gnathal mesoderm to form the ring gland.
Identifier: FBbt:00001717
Parent terms: is a ring gland primordium; part of late extended germ band embryo; part of dorsal closure embryo

Genes expressed here (3):
- kn (knot): (embryonic stage 12, RNA in situ); (embryonic stage 11, RNA in situ)
- Fmo-2 (Flavin-containing monooxygenase 2): (embryonic stage 12, RNA in situ); (embryonic stage 11, RNA in situ)
- Akh (Adipokinetic hormone): (embryonic stage 15, in situ reporter) PMID:15166157; (embryonic stage 16, immunohistochemistry) PMID:15372035; 2 more
